ERCC6 (Homo sapiens): relations recorded in curated interaction databases

ERCC6 interacts with ABL1 (IntAct) [PMID 17626041]; ACTR2 (BioGRID) [PMID 31722399]; ACTR3 (BioGRID) [PMID 31722399]; ARPC1A (BioGRID) [PMID 31722399]; ATF3 (BioGRID) [PMID 29225035]; ATP5F1C (BioGRID) [PMID 31722399]; ATP5PO (BioGRID) [PMID 31722399]; BAX (IntAct/BioGRID) [PMID 26496610]; BAZ1B (BioGRID) [PMID 16603771]; BMI1 (IntAct) [PMID 34316702]; BRCA1 (BioGRID) [PMID 21756275, 31501894]; CAND1 (BioGRID) [PMID 22032989, 26030138]; CAVIN1 (BioGRID) [PMID 31722399]; CBX4 (IntAct) [PMID 21282530]; CBX6 (BioGRID) [PMID 21282530]; CCT5 (BioGRID) [PMID 31722399]; CCT6A (BioGRID) [PMID 31722399]; CDK2AP1 (IntAct/BioGRID) [PMID 26496610]; CENPA (BioGRID) [PMID 34079125]; CHD4 (BioGRID) [PMID 26030138]; CHEK2 (HPRD) [PMID 9450932]; CLIC4 (BioGRID) [PMID 31722399]; COPE (BioGRID) [PMID 31722399]; COPS3 (BioGRID) [PMID 22032989, 26030138]; COPS4 (BioGRID) [PMID 22032989, 26030138].
ERCC6 interacts with COPS6 (BioGRID) [PMID 22032989, 26030138]; CORO1C (BioGRID) [PMID 31722399]; CRNKL1 (BioGRID) [PMID 26030138]; CSNK2A2 (BioGRID) [PMID 31722399]; CSNK2B (BioGRID) [PMID 31722399]; CSTF1 (BioGRID) [PMID 26030138]; CTR9 (BioGRID) [PMID 26030138]; CTSB (BioGRID) [PMID 31722399]; CUL4A (BioGRID) [PMID 22032989, 32355176]; CUL4B (BioGRID) [PMID 22032989]; CUL5 (BioGRID) [PMID 28292928]; CUL7 (BioGRID) [PMID 22032989]; DARS1 (BioGRID) [PMID 31722399]; DCLRE1A (BioGRID) [PMID 25505141]; DDB1 (BioGRID) [PMID 20541997, 22032989, 32355176]; DDX1 (BioGRID) [PMID 26030138]; DDX17 (BioGRID) [PMID 26030138]; DDX23 (BioGRID) [PMID 26030138]; DDX3X (BioGRID) [PMID 26030138]; DDX41 (BioGRID) [PMID 26030138]; DDX5 (BioGRID) [PMID 26030138]; DHX36 (BioGRID) [PMID 26030138]; DOT1L (BioGRID) [PMID 35850772]; E2F4 (BioGRID) [PMID 35253629]; ECHS1 (BioGRID) [PMID 31722399].
ERCC6 interacts with EIF3C (BioGRID) [PMID 31722399]; EIF3D (BioGRID) [PMID 31722399]; EIF3F (BioGRID) [PMID 31722399]; EIF3I (BioGRID) [PMID 31722399]; EIF3L (BioGRID) [PMID 31722399]; EIF4A3 (BioGRID) [PMID 31722399]; ELOA (BioGRID) [PMID 28292928]; EMD (BioGRID) [PMID 32355176]; EPHA1 (IntAct/BioGRID) [PMID 35384245]; ERCC2 (BioGRID) [PMID 20541997]; ERCC3 (BioGRID) [PMID 16916636]; ERCC4 (BioGRID) [PMID 20541997]; ERCC5 (DIP/BioGRID/HPRD) [PMID 8652557, 16246722, 16916636]; ERCC8 (IntAct/DIP/BioGRID/HPRD) [PMID 7664335, 16751180, 16916636, 20541997, 22032989, 22902626 and 7 more]; ESR1 (IntAct/BioGRID) [PMID 31527615]; EYA4 (BioGRID) [PMID 32355176]; FBLN2 (BioGRID) [PMID 31722399]; FECH (BioGRID) [PMID 34581821]; FNDC3B (BioGRID) [PMID 31722399]; FOSL1 (BioGRID) [PMID 31722399]; FXR1 (BioGRID) [PMID 31722399]; FYTTD1 (BioGRID) [PMID 31722399]; GATAD2A (BioGRID) [PMID 26030138]; GATAD2B (BioGRID) [PMID 26030138, 31722399]; GRPEL1 (BioGRID) [PMID 31722399].
ERCC6 interacts with GTF2E2 (HPRD) [PMID 8999876]; GTF2I (BioGRID) [PMID 31722399]; H2AC20 (BioGRID) [PMID 20541997]; H2AC4 (IntAct/BioGRID) [PMID 11003660, 30021884]; H2AC8 (IntAct/BioGRID) [PMID 11003660, 30021884]; H2BC3 (BioGRID) [PMID 11003660]; H3-3A (BioGRID) [PMID 36089195]; H3-3B (BioGRID) [PMID 36089195]; H3C1 (BioGRID) [PMID 11003660]; H3C10 (BioGRID) [PMID 11003660]; H3C11 (BioGRID) [PMID 11003660]; H3C12 (BioGRID) [PMID 11003660]; H3C2 (BioGRID) [PMID 11003660]; H3C3 (BioGRID) [PMID 11003660]; H3C4 (BioGRID) [PMID 11003660]; H3C6 (BioGRID) [PMID 11003660]; H3C7 (BioGRID) [PMID 11003660]; H3C8 (BioGRID) [PMID 11003660]; H4C1 (BioGRID) [PMID 11003660]; H4C11 (BioGRID) [PMID 11003660]; H4C12 (BioGRID) [PMID 11003660]; H4C13 (BioGRID) [PMID 11003660]; H4C14 (BioGRID) [PMID 11003660]; H4C15 (BioGRID) [PMID 11003660]; H4C16 (BioGRID) [PMID 11003660].
ERCC6 interacts with H4C2 (BioGRID) [PMID 11003660]; H4C3 (BioGRID) [PMID 11003660]; H4C4 (BioGRID) [PMID 11003660]; H4C5 (BioGRID) [PMID 11003660]; H4C6 (BioGRID) [PMID 11003660]; H4C8 (BioGRID) [PMID 11003660]; H4C9 (BioGRID) [PMID 11003660]; HDAC1 (IntAct/BioGRID) [PMID 26030138, 26496610, 31722399]; HDAC2 (BioGRID) [PMID 31722399]; HECW2 (BioGRID) [PMID 24163370]; HELLS (BioGRID) [PMID 33288900]; HMGN1 (BioGRID) [PMID 20541997]; HNF4A (BIND) [PMID 14988562]; HNRNPU (IntAct/BioGRID) [PMID 26030138, 26496610]; HNRNPUL2 (BioGRID) [PMID 31722399]; HSPA5 (BioGRID) [PMID 31722399]; HSPA9 (BioGRID) [PMID 31722399]; HTATSF1 (BioGRID) [PMID 31722399]; IARS2 (BioGRID) [PMID 31722399]; IDH3G (BioGRID) [PMID 31722399]; IKBIP (IntAct/BioGRID) [PMID 30021884]; IWS1 (BioGRID) [PMID 31722399]; KAT2B (BioGRID) [PMID 23667505]; KHDRBS1 (BioGRID) [PMID 32355176]; LEO1 (BioGRID) [PMID 31722399].
ERCC6 interacts with MAPRE1 (BioGRID) [PMID 35271311]; MAX (BIND) [PMID 12808131]; MBD3 (BioGRID) [PMID 31722399]; MDM2 (BioGRID) [PMID 22032989]; MEN1 (BioGRID) [PMID 35850772]; MKRN2 (BioGRID) [PMID 32460013]; MORC3 (BioGRID) [PMID 31722399]; MPHOSPH8 (IntAct/BioGRID) [PMID 26496610]; MPL (BioGRID) [PMID 33961781]; MRE11 (BioGRID) [PMID 31501894]; MRPL11 (BioGRID) [PMID 31722399]; MRPL13 (BioGRID) [PMID 31722399]; MRPL20 (BioGRID) [PMID 31722399]; MRPL21 (BioGRID) [PMID 31722399]; MRPL3 (BioGRID) [PMID 31722399]; MRPL38 (BioGRID) [PMID 31722399]; MRPL4 (BioGRID) [PMID 31722399]; MRPL47 (BioGRID) [PMID 31722399]; MRPL50 (BioGRID) [PMID 31722399]; MRPL58 (BioGRID) [PMID 31722399]; MRPS18B (BioGRID) [PMID 31722399]; MRPS22 (BioGRID) [PMID 31722399]; MRPS25 (BioGRID) [PMID 31722399]; MRPS26 (BioGRID) [PMID 31722399]; MTA1 (BioGRID) [PMID 31722399].
ERCC6 interacts with MTA2 (BioGRID) [PMID 26030138, 31722399]; MTA3 (BioGRID) [PMID 31722399]; MYC (BIND/BioGRID) [PMID 12808131, 29467282]; NAP1L1 (BioGRID) [PMID 31722399]; NBN (BioGRID) [PMID 31501894]; NCL (BioGRID) [PMID 31970402]; NEK4 (IntAct/BioGRID) [PMID 25798074]; NFKB1 (IntAct) [PMID 20195357]; NONO (BioGRID) [PMID 26030138, 31722399]; NOP56 (IntAct/BioGRID) [PMID 26496610]; NPLOC4 (BioGRID) [PMID 31722399]; OGG1 (BioGRID) [PMID 20100872]; PAF1 (BioGRID) [PMID 31722399]; PARP1 (BioGRID/HPRD) [PMID 16107709, 32355176]; PCNA (BioGRID) [PMID 20541997, 31722399]; PFN2 (BioGRID) [PMID 31722399]; PML (BioGRID) [PMID 31722399]; PNMA2 (BioGRID) [PMID 33961781]; POLD1 (BioGRID) [PMID 20541997]; POLR1A (BioGRID) [PMID 20541997, 23667505]; POLR2A (IntAct/BioGRID/HPRD) [PMID 9372911, 10944529, 16916636, 20541997, 26620705, 32355176 and 1 more]; POLR2B (BioGRID) [PMID 26030138, 32355176]; POLR2C (BioGRID) [PMID 32355176]; POLR2D (BioGRID) [PMID 32355176]; POLR2E (BioGRID) [PMID 32355176].
ERCC6 interacts with POLR2G (BioGRID) [PMID 32355176]; POLR2H (BioGRID) [PMID 31722399, 32355176]; PPIA (BioGRID) [PMID 31722399]; PRPF3 (BioGRID) [PMID 26030138]; PRPF4 (BioGRID) [PMID 26030138]; PRPF8 (BioGRID) [PMID 26030138]; PSMB5 (BioGRID) [PMID 29225035]; PSMC5 (BioGRID) [PMID 26030138, 31722399]; PSMD1 (BioGRID) [PMID 29225035]; PSMD12 (BioGRID) [PMID 26030138]; PSMD3 (BioGRID) [PMID 26030138]; PTGES3 (BioGRID) [PMID 33961781]; RAD50 (BioGRID) [PMID 31501894]; RBBP4 (BioGRID) [PMID 26030138, 31722399, 33961781]; RBBP7 (BioGRID) [PMID 31722399]; RBBP8 (BioGRID) [PMID 31501894]; RBMX (BioGRID) [PMID 32355176]; RCC1 (BioGRID) [PMID 31722399]; RHOG (BioGRID) [PMID 31722399]; RIF1 (BioGRID) [PMID 29203878]; RNF11 (BIND/IntAct/BioGRID/HPRD) [PMID 15231748]; RPA1 (BioGRID) [PMID 16916636]; RPL10 (IntAct/BioGRID) [PMID 26496610, 31722399]; RPL13 (BioGRID) [PMID 31722399]; RPL30 (BioGRID) [PMID 31722399].
ERCC6 interacts with RPL39 (BioGRID) [PMID 31722399]; RPL5 (BioGRID) [PMID 31722399]; RPS15 (BioGRID) [PMID 31722399]; RPS15A (BioGRID) [PMID 31722399]; RPS24 (BioGRID) [PMID 31722399]; RPS29 (BioGRID) [PMID 31722399]; RPS6 (BioGRID) [PMID 31722399]; SAE1 (BioGRID) [PMID 31722399]; SDHA (BioGRID) [PMID 31722399]; SENP2 (BioGRID) [PMID 31722399]; SF3B1 (BioGRID) [PMID 26030138]; SF3B2 (BioGRID) [PMID 26030138]; SF3B3 (BioGRID) [PMID 31722399]; SFPQ (BioGRID) [PMID 26030138]; SLC39A7 (BioGRID) [PMID 31722399]; SLX4 (BioGRID) [PMID 37071664]; SMARCA1 (BioGRID) [PMID 26030138]; SMARCA2 (BioGRID) [PMID 26030138]; SMARCA4 (BioGRID) [PMID 26030138]; SMARCA5 (BioGRID) [PMID 26030138]; SNRPD1 (BioGRID) [PMID 31722399]; SP110 (BioGRID) [PMID 31753913]; SPTA1 (BioGRID) [PMID 16889989]; SSBP1 (BioGRID) [PMID 20100872]; SUMO1 (BioGRID) [PMID 31722399].
ERCC6 interacts with SUMO2 (BioGRID) [PMID 31722399]; SUPT6H (BioGRID) [PMID 31722399]; TACO1 (BioGRID) [PMID 31722399]; TAF1 (BIND) [PMID 12808131]; TOP1 (BioGRID) [PMID 26030138]; TOP2A (BioGRID) [PMID 26030138]; TOP2B (BioGRID) [PMID 26030138]; TP53 (BioGRID/HPRD) [PMID 7663514, 10882116, 22032989]; TPR (BioGRID) [PMID 31722399]; UBA2 (BioGRID) [PMID 31722399]; UBC (BioGRID) [PMID 20541997]; UBE2I (BioGRID) [PMID 31722399]; UQCRC1 (BioGRID) [PMID 31722399]; UQCRQ (BioGRID) [PMID 31722399]; USP7 (BioGRID) [PMID 22032989, 26030138, 31775559]; UVSSA (BioGRID) [PMID 31775559, 32355176]; VCP (BioGRID) [PMID 26826127, 33703976]; VIRMA (BioGRID) [PMID 29507755]; VPS13C (BioGRID) [PMID 26030138]; XAB2 (IntAct/BioGRID/HPRD) [PMID 10944529]; XPA (BioGRID/HPRD) [PMID 8999876, 20541997]; XRCC5 (BioGRID) [PMID 26030138, 31722399]; ZBTB38 (BioGRID) [PMID 31722399]; ZRANB1 (BioGRID) [PMID 35944360].
ERCC6 is affected by ribosomal RNA (IntAct) [PMID 12769854, 14681455, 15558034, 16514417, 16603771, 21326359 and 7 more].
ERCC6 is in a complex with BAZ1B (IntAct/CORUM) [PMID 12769854, 14681455, 15558034, 16514417, 16603771, 21326359 and 8 more]; DDX21 (IntAct/CORUM) [PMID 12769854, 14681455, 15558034, 16514417, 16603771, 21326359 and 8 more]; DEK (IntAct/CORUM) [PMID 12769854, 14681455, 15558034, 16514417, 16603771, 21326359 and 8 more]; MYBBP1A (IntAct/CORUM) [PMID 12769854, 14681455, 15558034, 16514417, 16603771, 21326359 and 8 more]; MYO1C (IntAct/CORUM) [PMID 12769854, 14681455, 15558034, 16514417, 16603771, 21326359 and 8 more]; SF3B1 (IntAct/CORUM) [PMID 12769854, 14681455, 15558034, 16514417, 16603771, 21326359 and 8 more]; SMARCA5 (IntAct/CORUM) [PMID 12769854, 14681455, 15558034, 16514417, 16603771, 21326359 and 8 more]; SPEF2 (CORUM) [PMID 16603771].